Disease: familial hypercholesterolemia
Species: Xenopus laevis
Database: Alliance of Genome Resources disease annotations
Description: A familial hyperlipidemia characterized by very high levels of low-density lipoprotein (LDL) and early cardiovascular disease.
Identifier: DOID:13810
Synonyms: APOA2-RELATED CONDITION; familial hyperbetalipoproteinaemia; familial hypercholesteremia; familial hypercholesterolemias; FH; FHC
Parent terms: is a Hypercholesterolemia; is a Hyperlipoproteinemia Type II
Child terms with annotated genes: autosomal recessive hypercholesterolemia (2)
Evidence codes: IEA electronic annotation

Associated genes (26):
- rbp4.L (retinol binding protein 4 L homeolog): marker via orthology, IEA based on RBP4 (Hsa)
- apoa1.L (apolipoprotein A-I L homeolog): implicated via orthology, IEA based on APOA1 (Hsa)
- ppp1r17.L (protein phosphatase 1 regulatory subunit 17 L homeolog): implicated via orthology, IEA based on PPP1R17 (Hsa)
- adrb2.S (adrenoceptor beta 2 S homeolog): implicated via orthology, IEA based on ADRB2 (Hsa)
- pon2.S (paraoxonase 2 S homeolog): implicated via orthology, IEA based on PON2 (Hsa)
- apob.S (apolipoprotein B S homeolog): implicated via orthology, IEA based on APOB (Hsa)
- pcsk9.S (proprotein convertase subtilisin/kexin type 9 S homeolog): implicated via orthology, IEA based on PCSK9 (Hsa)
- mttp.L (microsomal triglyceride transfer protein, gene 1 L homeolog): implicated via orthology, IEA based on MTTP (Hsa)
- mmp9.S (matrix metallopeptidase 9 gene 1 S homeolog): marker via orthology, IEA based on MMP9 (Hsa)
- ephx2.L (epoxide hydrolase 2, cytoplasmic L homeolog): implicated via orthology, IEA based on EPHX2 (Hsa)
- apoa1.S (apolipoprotein A-I S homeolog): implicated via orthology, IEA based on APOA1 (Hsa)
- ghr.L (growth hormone receptor L homeolog): implicated via orthology, IEA based on GHR (Hsa)
- pon2.L (paraoxonase 2 L homeolog): implicated via orthology, IEA based on PON2 (Hsa)
- serpine1.L (serpin peptidase inhibitor, clade E (nexin, plasminogen activator inhibitor type 1), member 1 L homeolog): marker via orthology, IEA based on SERPINE1 (Hsa)
- ghr.S (growth hormone receptor S homeolog): implicated via orthology, IEA based on GHR (Hsa)
- mttp.2.S (microsomal triglyceride transfer protein, gene 2 S homeolog): implicated via orthology, IEA based on MTTP (Hsa)
- mttp.S (microsomal triglyceride transfer protein, gene 1 S homeolog): implicated via orthology, IEA based on MTTP (Hsa)
- ldlr.L (low density lipoprotein receptor L homeolog): implicated via orthology, IEA based on LDLR (Hsa)
- mmp9.2.S (matrix metallopeptidase 9 gene 2 S homeolog): marker via orthology, IEA based on MMP9 (Hsa)
- serpine1.S (serpin peptidase inhibitor, clade E (nexin, plasminogen activator inhibitor type 1), member 1 S homeolog): marker via orthology, IEA based on SERPINE1 (Hsa)
- rbp4.S (retinol binding protein 4 S homeolog): marker via orthology, IEA based on RBP4 (Hsa)
- pcsk9.L (proprotein convertase subtilisin/kexin type 9 L homeolog): implicated via orthology, IEA based on PCSK9 (Hsa)
- adrb2.L (adrenoceptor beta 2 L homeolog): implicated via orthology, IEA based on ADRB2 (Hsa)
- ldlr.S (low density lipoprotein receptor S homeolog): implicated via orthology, IEA based on LDLR (Hsa)
- apob.L (apolipoprotein B L homeolog): implicated via orthology, IEA based on APOB (Hsa)
- mmp9.2.L (matrix metallopeptidase 9 gene 2 L homeolog): marker via orthology, IEA based on MMP9 (Hsa)

Further genes annotated to more specific terms (2):
ldlrap1.L, ldlrap1.S
